Organism: Homo sapiens
Source: ChEA3 tissue library, circulatory
Content: genes co-expressed with the factor in samples of this tissue

Co-expressed genes (300):
ZNF189, ZNF84, ZNF510, WDR89, TOGARAM1, TRAPPC11, RMP64, MCPH1, ERCC6L2, ZFP28, UBR2, ZNF776, TASOR, VPS54, FNTA, KDM3A, RNF169, PDZD9, KDM5A, RHOT1, TLK2, STAG1, ZNF12, UBR5, ZC3H14,
TRAPPC8, MAP2K4, PPP4R3B, ARFGEF1, WDR5B, MTMR7, RANBP17, BLTP1, UBR1, DENND4C, USP33, ZNF322, USP24, ATAD2B, MLH3, SEPSECS, ZMYM2, ZBTB1, PCM1, CPLANE1, CCDC90B, ZZZ3, PHF3, DOP1A, AGTPBP1,
ZDBF2, ZNF24, LTN1, HSPA8P19, ZNF160, CDK13, SETX, SF3B1, RIF1, CEP120, ZMYM4, RUFY3, ZNF638, USP9X, FBXL3, PRR14L, DMXL1, ZNF627, COG5, RC3H2, ALMS1, MED13, FER, RP11-407P18.1, TNKS,
VPS8, SMG1P5, KIDINS220, EDRF1, HECTD1, AFG1L, BTAF1, PTAR1, DIS3, PPP6R3, CCNT1, MIB1, TRIP12, ZNF782, DPRXP1, UBE3A, ZSCAN29, APPBP2, DNAH11, SPG11, CRYBG3, BIRC6, RLIM, ARHGAP21, ZMYM6,
ZFP30, BAZ2B, DYRK1A, FTH1P24, RP11-75A9.3, ELP2, ZNF678, PPP1R12A, WASHC4, RIC1, MFN1, ZNF124, ZNF426, PTPN4, SMAD2, FRYL, KIF27, ZBED6, USP34, FABP7P1, ICE1, MON2, TAS2R19, PDE6C, ZRANB1,
ZNF639, RP11-274B21.1, FAM181B, TCP11L2, CHD9, VPS13C, COG3, CACUL1, TAOK1, THADA, NPHP3, ZMYND11, EXOC1, ZNF112, CHD6, CTD-2245F17.3, CREB1, TTC21B, RP11-311B14.1, CLK4, RP11-214J9.1, RP11-814E24.3, TBCEL, CEP350, RLF,
CC2D2A, ZNF619, SP3, RBAK, FBXO38, RP11-289A15.1, RPS6KC1, ZNF280D, PCCA, ZNF441, REV1, ZC3H11A, MACF1, KLF12, SPEF2, PIBF1, ZNF354C, RABGGTB, ERBIN, DMTF1, NBEAL1, DHX40, PRKD3, SLF2, AC002543.2,
RP11-277I20.2, EFCAB13, RAB3GAP2, ALG1L2, PHF20L1, RP3-382I10.7, XRN1, OTUD4P1, ZNF148, APLF, TBC1D12, TBCK, SHPRH, CEP57, MSANTD2, NCKAP1, MAPK8, ESCO1, ZNF518B, HAPSTR1, BRWD1, WDFY3, OPA1, ATE1, ATR,
ZNF75D, USP37, ZFYVE16, APOBEC4, ZNF283, SOS2, CLOCK, DST, ANKRD26, HEMK2, ANGEL2, MTND4P15, FBXL2, SMAD4, SCAF8, CEP70, WHAMMP2, PPIP5K2, SH3YL1, PPP4R2, RGPD6, HMGB3P9, ZNF449, PDS5A, PEX1,
NUFIP2, ZNF594, HECTD2, PJA2, AKT3, NIN, ATP6V0E1P1, SETMAR, MTND2P2, POT1, PIK3CA, ZNF292, JAK2, DNAJC10, RAPGEF6, OXR1, FAM185A, ZDHHC17, TAS2R31, ZNF586, MAPK6P3, WDR19, ARID2, ZNF451, ZNF252P,
SENP6, WDR11, PIKFYVE, ZFP62, ZNF555, RP11-203I2.2, CIMAP1A, RP11-160A9.3, SPATA7, CBX3P3, DDHD2, RP11-39E3.5, RP4-635A23.3, APC, NRIP1, RP11-635N19.2, AOX3P, UEVLD, ZNF233, GPATCH2L, TRDMT1, VPS13D, FAM135A, ZNF841, MYO9A,
VPS13B, EPC2, MARK3, MED13L, NUP210L, RGPD8, COG2, APPL1, AHNAK, SOCS6, SMC6, ZNF470, ANKRD36C, ATG2B, ZNF549, CEP112, RICTOR, ECPAS, EIF4A2, TTC14, CCDC160, VCPIP1, HEATR5B, MIA3, TBL1XR1

Transcription factor: ZNF140 (zinc finger protein 140)
